Organism: Homo sapiens
Source: Human Phenotype Ontology gene annotations

Genes with this phenotype in their diseases (1):
- SREBF1 (sterol regulatory element binding transcription factor 1): hereditary mucoepithelial dysplasia (OMIM:158310, 7/7)

Phenotype: Erythematous oral mucosa
An erythematous lesion of the oral mucosa may result from a variety of tissue alterations, including inflammation, erythrocyte extravasation, and atrophy or reduced keratinization of the surface epithelium.
Identifier: HP:0034418
Synonyms: Oral mucosa erythema
Parent terms: is a Abnormal oral mucosa morphology
